GO term: negative regulation of cell adhesion mediated by integrin
Species: Danio rerio
Database: Gene Ontology annotations
Description: Any process that stops, prevents, or reduces the frequency, rate, or extent of cell adhesion mediated by integrin.
Identifier: GO:0033629
Synonyms: negative regulation of cell adhesion mediated by integrin complex
Parent terms: is a negative regulation of cell adhesion; is a regulation of cell adhesion mediated by integrin
Regulates: negatively regulates cell adhesion mediated by integrin
Aspect: biological process
Evidence codes: IBA biological aspect of ancestor

Genes annotated directly (1):
- nexmifa (neurite extension and migration factor a): involved in, IBA
